# Hey (Hairy/E(spl)-related with YRPW motif)

Organism: Drosophila melanogaster
Source: TFLink, small- and large-scale evidence

Targets (15):
Acsl Acsl-RA Aldh Aldh-RA CG6023 CG7252 Dnaaf5 E(spl)m6-BFM Gp150 Gp150-RC Hey Jon65Aiii rdgBbeta tap wuc
